# interleukin-20 binding

Organism: Mus musculus
Source: Gene Ontology annotations
Aspect: molecular function
Evidence codes: IBA biological aspect of ancestor; IPI physical interaction

Binding to interleukin-20.

Genes annotated directly (3):
- Il22ra1 (interleukin 22 receptor, alpha 1): enables, IPI with Il20 (has input Il20) PMID:21844204
- Il20rb (interleukin 20 receptor beta): enables, IPI with Il20 (has input Il20) PMID:21844205; IBA
- Il20ra (interleukin 20 receptor, alpha): enables, IPI with Il20 (has input Il20) PMID:21844205; IBA

Identifier: GO:0042015
Synonyms: IL-20 binding
Parent terms: is a cytokine binding
